Gene set: Pancreatic Carcinoma
Species: Homo sapiens
Database: Enrichr library PhenGenI Association 2021
Set type: genes mapped to variants associated with a trait
Resource: https://www.ncbi.nlm.nih.gov/gap/phegeni

Genes (84):
UBBP1 RNA5SP208 DCP1B TAFA5 CRBN NR5A2 KRT18P32 HNRNPA3P5 DPP6 PDX1 ANXA13 PRKN LDLRAD4 RNF43 NCKAP5 CLPTM1L RNF149 RPL23AP16 HSPA8P10 HMGB3P11 ARL4C CACNA1C C1D THSD7B ZNRF3
ROR1 MIPEPP2 TACC1 DNMT3AP1 SUGCT SBF2 MGAT5 LOC101929141 IRX2 SUMF1 LINC01620 GRP DELEC1 TFF1 RNY1P8 PRLHR PLUT DAPK1 LINC01114 BACH1 MYO1D CASC11 MIR3646 TFF2 LINC-PINT
TERT LINC00673 BCAR1 MARK2P12 HNF1A CASC8 GTF2H1 PRB2 RNF5P1 SEC11C ETAA1 GRID1 LINC00824 ADGRB3 FOXQ1 LINC00977 IRX4-DT TP63 MIR548X2 FOXF2 GLIS3-AS1 WNT2B NDFIP2 SLC1A1 BICD1
FAM91A1 LINC00395 LINC00867 IL17F DAB2 RPL32P28 LOC101928923 LINC00382 ABO
